# mir-365

Organism: Sus scrofa
Source: miEAA, miRBase Family precursor

microRNAs (2):
- ssc-mir-365-1
- ssc-mir-365-2
